GMCL1 (Homo sapiens): relations recorded in curated interaction databases

GMCL1 interacts with A2ML1 (IntAct/BioGRID) [PMID 26186194, 28514442, 33961781]; ALOX12B (IntAct/BioGRID) [PMID 26186194, 28514442, 33961781]; APLF (IntAct/BioGRID) [PMID 25416956]; APOL6 (IntAct/BioGRID) [PMID 25416956, 32296183]; ATP2A3 (BioGRID) [PMID 33961781]; AXIN1 (BioGRID) [PMID 26871637]; BEGAIN (IntAct/BioGRID) [PMID 32296183]; BSCL2 (IntAct/BioGRID) [PMID 32296183, 33961781]; BYSL (IntAct/BioGRID) [PMID 25416956, 27107012, 32296183]; C5orf60 (IntAct/BioGRID) [PMID 25416956]; CALML3 (IntAct/BioGRID) [PMID 26186194, 28514442]; CAPNS2 (IntAct/BioGRID) [PMID 26186194, 28514442, 33961781]; CCDC13 (IntAct/BioGRID) [PMID 32296183]; CCDC25 (IntAct/BioGRID) [PMID 25416956]; CCKBR (IntAct/BioGRID) [PMID 28514442, 33961781]; CDC37 (IntAct/BioGRID) [PMID 32296183]; CFAP298 (IntAct) [PMID 35914814]; CFAP410 (IntAct/BioGRID) [PMID 25416956, 32296183]; CHIC2 (IntAct/BioGRID) [PMID 25416956, 32296183]; CIB3 (IntAct/BioGRID) [PMID 25416956, 32296183]; CLCC1 (IntAct/BioGRID) [PMID 28514442, 33961781]; CLK2 (IntAct/BioGRID) [PMID 25416956]; CPA4 (IntAct/BioGRID) [PMID 26186194, 28514442, 33961781]; CRYAB (IntAct/BioGRID) [PMID 28514442, 33961781]; CUL3 (IntAct/BioGRID) [PMID 21145461, 25416956, 31515488, 32296183].
GMCL1 interacts with DAXX (IntAct) [PMID 32296183]; DSC2 (IntAct/BioGRID) [PMID 26186194, 28514442, 33961781]; DSP (BioGRID) [PMID 33961781]; ECM1 (IntAct/BioGRID) [PMID 26186194, 28514442, 33961781]; EHHADH (IntAct/BioGRID) [PMID 32296183]; EIF2AK2 (IntAct) [PMID 27107014]; ELAVL1 (BioGRID) [PMID 19322201]; ELOA (IntAct/BioGRID) [PMID 25416956, 32296183]; EMD (BioGRID/HPRD) [PMID 12493765]; ETFB (IntAct/BioGRID) [PMID 28514442, 33961781]; EXOC3 (IntAct/BioGRID) [PMID 32296183]; FAM167A (IntAct/BioGRID) [PMID 25416956, 28514442, 31515488, 32296183, 33961781]; FAM50B (IntAct/BioGRID) [PMID 32296183]; FKBP1B (IntAct/BioGRID) [PMID 25416956]; FLG (BioGRID) [PMID 26186194, 33961781]; FLG2 (BioGRID) [PMID 33961781]; FLYWCH1 (IntAct/BioGRID) [PMID 32296183]; FOSL2 (IntAct/BioGRID) [PMID 25416956]; FOXR1 (IntAct/BioGRID) [PMID 25416956, 32296183]; FRMD6 (IntAct/BioGRID) [PMID 25416956]; FSBP (IntAct/BioGRID) [PMID 25416956]; GAGE1 (IntAct/BioGRID) [PMID 25416956, 32296183, 33961781]; GAGE10 (IntAct/BioGRID) [PMID 32296183]; GAGE12B (IntAct/BioGRID) [PMID 25416956]; GAGE12C (IntAct/BioGRID) [PMID 25416956].
GMCL1 interacts with GAGE12D (IntAct/BioGRID) [PMID 25416956]; GAGE12E (IntAct/BioGRID) [PMID 25416956]; GAGE12F (IntAct/BioGRID) [PMID 23029259, 25416956, 32296183]; GAGE12G (IntAct/BioGRID) [PMID 23029259, 25416956, 32296183]; GAGE12I (IntAct/BioGRID) [PMID 23029259, 25416956, 32296183]; GAGE12J (BioGRID) [PMID 32296183]; GAGE2A (BioGRID) [PMID 32296183]; GAGE2B (IntAct/BioGRID) [PMID 32296183]; GAGE2C (IntAct/BioGRID) [PMID 32296183]; GAGE2D (IntAct/BioGRID) [PMID 25416956, 32296183, 33961781]; GAGE4 (IntAct) [PMID 25416956, 32296183]; GAGE5 (IntAct/BioGRID) [PMID 21516116, 25416956, 32296183]; GAGE7 (BioGRID) [PMID 23029259, 25416956, 32296183]; GAGE8 (IntAct/BioGRID) [PMID 25416956, 32296183, 33961781]; GLRX3 (IntAct/BioGRID) [PMID 25416956, 27107012]; GM2A (IntAct/BioGRID) [PMID 26186194, 28514442]; GMCL2 (IntAct/BioGRID) [PMID 21516116, 25416956, 33961781]; GOLGA2 (IntAct/BioGRID) [PMID 27107012]; GRAMD1A (IntAct/BioGRID) [PMID 25416956]; HAL (IntAct/BioGRID) [PMID 26186194, 28514442, 33961781]; HYKK (IntAct/BioGRID) [PMID 25416956, 32296183]; IFNAR1 (BioGRID) [PMID 33961781]; IL17F (IntAct/BioGRID) [PMID 25416956]; IL17RC (IntAct/BioGRID) [PMID 28514442, 33961781]; IVL (IntAct/BioGRID) [PMID 26186194, 28514442, 33961781].
GMCL1 interacts with JUP (IntAct/BioGRID) [PMID 26186194, 28514442, 33961781]; KANK2 (IntAct/BioGRID) [PMID 32296183]; KAT5 (IntAct/BioGRID) [PMID 25416956, 27107012, 32296183]; KIFC3 (IntAct/BioGRID) [PMID 25416956, 32296183]; KLK10 (IntAct/BioGRID) [PMID 26186194, 28514442, 33961781]; KLK7 (IntAct/BioGRID) [PMID 26186194, 28514442, 33961781]; KPNA1 (BioGRID) [PMID 33961781]; KPNA2 (IntAct/BioGRID) [PMID 25416956]; KRT75 (IntAct/BioGRID) [PMID 32296183]; LNX1 (IntAct/BioGRID) [PMID 32296183]; MAP10 (BioGRID) [PMID 33961781]; MBIP (IntAct/BioGRID) [PMID 26186194, 28514442, 33961781]; MBLAC2 (IntAct/BioGRID) [PMID 28514442, 33961781]; MFAP1 (IntAct) [PMID 32296183]; MID1 (IntAct/BioGRID) [PMID 25416956, 25910212, 31515488, 32296183]; MID2 (IntAct/BioGRID) [PMID 25416956, 32296183]; MINDY1 (IntAct/BioGRID) [PMID 25416956, 32296183]; MORF4L1 (IntAct/BioGRID) [PMID 25416956, 32296183]; MPPE1 (IntAct/BioGRID) [PMID 25416956]; MTRR (IntAct/BioGRID) [PMID 25416956]; MYLIP (IntAct/BioGRID) [PMID 32296183]; MYO5B (IntAct/BioGRID) [PMID 32296183]; NCOA4 (IntAct/BioGRID) [PMID 28514442]; NEBL (IntAct/BioGRID) [PMID 25416956]; NFIL3 (IntAct/BioGRID) [PMID 32296183].
GMCL1 interacts with NTAQ1 (IntAct/BioGRID) [PMID 27107012]; NUMA1 (IntAct/BioGRID) [PMID 25416956]; OC90 (BioGRID) [PMID 33961781]; P2RX1 (IntAct/BioGRID) [PMID 28514442, 33961781]; PARD6B (IntAct/BioGRID) [PMID 25416956, 32296183]; PARP16 (IntAct/BioGRID) [PMID 25416956]; PAX4 (BioGRID) [PMID 25416956, 25910212, 32296183]; PBXIP1 (IntAct/BioGRID) [PMID 21516116, 25416956, 32296183, 33961781]; PIBF1 (BioGRID) [PMID 32296183]; PIH1D2 (IntAct/BioGRID) [PMID 32296183]; PLBD1 (IntAct/BioGRID) [PMID 26186194, 28514442, 33961781]; POF1B (IntAct/BioGRID) [PMID 26186194, 28514442, 33961781]; PPP1R18 (IntAct/BioGRID) [PMID 32296183]; PRKN (IntAct) [PMID 32814053]; PRPF18 (IntAct) [PMID 32296183]; PTPN7 (IntAct/BioGRID) [PMID 25416956, 32296183]; QRICH1 (IntAct/BioGRID) [PMID 25416956, 27107012, 32296183]; RAD54B (BioGRID) [PMID 25416956]; RANBP3 (BioGRID) [PMID 32296183]; RASA1 (IntAct/BioGRID) [PMID 32296183]; RNASE7 (IntAct/BioGRID) [PMID 28514442]; RNF4 (IntAct/BioGRID) [PMID 32296183]; RNMT (IntAct/BioGRID) [PMID 32296183]; S100A14 (BioGRID) [PMID 26186194]; S100A16 (BioGRID) [PMID 33961781].
GMCL1 interacts with S100A2 (IntAct/BioGRID) [PMID 28514442]; SBSN (IntAct/BioGRID) [PMID 26186194, 28514442, 33961781]; SCPEP1 (BioGRID) [PMID 33961781]; SEMA4A (BioGRID) [PMID 33961781]; SERPINA12 (IntAct/BioGRID) [PMID 26186194, 28514442, 33961781]; SERPINB13 (BioGRID) [PMID 26186194, 33961781]; SHQ1 (IntAct/BioGRID) [PMID 25416956, 32296183]; SLC15A3 (BioGRID) [PMID 25416956]; SNX20 (IntAct/BioGRID) [PMID 25416956]; STK3 (IntAct/BioGRID) [PMID 25416956]; SUCO (IntAct/BioGRID) [PMID 26496610]; SULT2B1 (IntAct/BioGRID) [PMID 26186194, 28514442, 33961781]; SUMO1 (IntAct/BioGRID) [PMID 25416956]; SUMO1P1 (IntAct/BioGRID) [PMID 25416956]; SYT12 (IntAct/BioGRID) [PMID 28514442, 33961781]; SYT17 (IntAct/BioGRID) [PMID 25416956]; SYT6 (IntAct/BioGRID) [PMID 32296183]; TBC1D1 (IntAct/BioGRID) [PMID 32296183]; TGM1 (IntAct/BioGRID) [PMID 26186194, 28514442, 33961781]; TLK2 (IntAct/BioGRID) [PMID 32296183]; TMEM98 (BioGRID) [PMID 33961781]; TMPO (HPRD) [PMID 11591818]; TMX1 (IntAct/BioGRID) [PMID 28514442, 33961781]; TRIM13 (IntAct/BioGRID) [PMID 25416956]; TRIM21 (IntAct/BioGRID) [PMID 32296183].
GMCL1 interacts with TRIM38 (IntAct/BioGRID) [PMID 25416956]; TRIM54 (IntAct/BioGRID) [PMID 25416956]; TSG101 (HPRD) [PMID 12927808]; TSSC4 (IntAct/BioGRID) [PMID 25416956]; TUBA8 (BioGRID) [PMID 32296183]; TYMP (IntAct/BioGRID) [PMID 26186194, 28514442, 33961781]; UBE2I (IntAct/BioGRID) [PMID 27107012, 32296183]; XAGE2 (IntAct/BioGRID) [PMID 25416956, 28514442, 32296183, 33961781]; XAGE3 (IntAct/BioGRID) [PMID 25416956, 28514442, 31515488, 32296183, 33961781]; XIAP (IntAct/BioGRID) [PMID 26186194, 28514442, 33961781]; YY1 (IntAct/BioGRID) [PMID 32296183]; ZBTB24 (IntAct/BioGRID) [PMID 32296183]; ZIM2 (IntAct) [PMID 32296183]; ZMYM2 (IntAct/BioGRID) [PMID 32296183]; ZNF23 (IntAct/BioGRID) [PMID 32296183]; ZNF250 (IntAct/BioGRID) [PMID 25416956]; ZSWIM3 (IntAct) [PMID 32296183].